Organism: Sus scrofa
Source: Gene Ontology annotations
Aspect: molecular function
Evidence codes: IBA biological aspect of ancestor; IEA electronic annotation

Genes annotated directly (3):
- G3BP1 (G3BP stress granule assembly factor 1): enables, IBA
- SETX (senataxin): enables, IEA
- RAD54L2 (RAD54 like 2): enables, IEA

Further genes annotated to more specific terms (3):
- DHX9
- PIF1
- UPF1

GO term: DNA/RNA helicase activity
Unwinding of a DNA/RNA duplex, i.e. a double helix in which a strand of DNA pairs with a complementary strand of RNA, driven by ATP hydrolysis.
Identifier: GO:0033677
Synonyms: ATP-dependent DNA/RNA helicase activity
Parent terms: is a helicase activity; is a ATP-dependent activity, acting on DNA; is a ATP-dependent activity, acting on RNA; is a catalytic activity, acting on RNA
Child terms with annotated genes: 5'-3' DNA/RNA helicase activity (3); 3'-5' DNA/RNA helicase activity (1)
